Organism: Danio rerio
Source: Alliance of Genome Resources curated wild-type expression
Aspect: zebrafish anatomy

Genes expressed here (47):
- anos1b (anosmin 1b): (Larval:Protruding-mouth, RNA in situ) PMID:10585565
- camk2d1 (calcium/calmodulin dependent protein kinase II delta 1): (Segmentation:14-19 somites, RNA in situ) PMID:17103413
- ccbe1 (collagen and calcium binding EGF domains 1): (Pharyngula:Prim-25, RNA in situ) PMID:19287381
- chrna1 (cholinergic receptor nicotinic alpha 1 subunit): (Hatching:Long-pec, expression assay) PMID:30315160
- col12a1a (collagen, type XII, alpha 1a): (Pharyngula:Prim-5, immunohistochemistry) PMID:18983916; (Larval:Protruding-mouth, immunohistochemistry) PMID:18983916
- col15a1b (collagen, type XV, alpha 1b): (Pharyngula:Prim-5, immunohistochemistry) PMID:26937007; (Segmentation:14-19 somites, immunohistochemistry) PMID:26937007
- col1a1a (collagen, type I, alpha 1a): (Larval:Day 5, immunohistochemistry) PMID:30566586
- col22a1 (collagen, type XXII, alpha 1): (Larval:Protruding-mouth, immunohistochemistry) PMID:30541770
- col6a1 (collagen, type VI, alpha 1): (Hatching:Long-pec, RNA in situ) PMID:31882701; (Larval:Protruding-mouth, RNA in situ) PMID:31882701
- dag1 (dystroglycan 1): (Pharyngula:Prim-5, immunohistochemistry) PMID:21317159; (Pharyngula:Prim-5, immunohistochemistry) PMID:12091319; 8 more
- dmd (dystrophin): (Larval:Day 5, immunohistochemistry) PMID:19679566; (Larval:Day 5, immunohistochemistry) PMID:18957474; 10 more
- dpm1 (dolichyl-phosphate mannosyltransferase subunit 1, catalytic): (Pharyngula:Prim-5, RNA in situ) PMID:27291147
- dpm2 (dolichyl-phosphate mannosyltransferase subunit 2, regulatory): (Pharyngula:Prim-5, RNA in situ) PMID:27291147
- dpm3 (dolichyl-phosphate mannosyltransferase subunit 3, regulatory): (Pharyngula:Prim-5, RNA in situ) PMID:27291147
- dre-mir-19a (microRNA 19a): (Larval:Protruding-mouth, RNA in situ) PMID:27805004; (Hatching:Long-pec, RNA in situ) PMID:27805004
- dre-mir-19b (microRNA 19b): (Hatching:Long-pec, RNA in situ) PMID:27805004; (Larval:Protruding-mouth, RNA in situ) PMID:27805004
- dtnba (dystrobrevin, beta a): (Pharyngula:Prim-5, RNA in situ) PMID:17233888
- fignl1 (fidgetin like 1): (Pharyngula:Prim-5, immunohistochemistry) PMID:29535193
- fktn (fukutin): (Pharyngula:Prim-15, RNA in situ) PMID:18632251
- flot1b (flotillin 1b): (Pharyngula:Prim-15, RNA in situ) PMID:15690489; (Segmentation:20-25 somites, RNA in situ) PMID:15690489
- grna (granulin a): (Pharyngula:Prim-5, RNA in situ) PMID:20946666; (Pharyngula:Prim-5, immunohistochemistry) PMID:20946666
- hmcn2 (hemicentin 2): (Pharyngula:Prim-5, immunohistochemistry) PMID:22771579
- igsf11 (immunoglobulin superfamily member 11): (Pharyngula:Prim-5, immunohistochemistry) PMID:22916035
- lama2 (laminin subunit alpha 2): (Larval:Day 5, RNA in situ) PMID:30566586; (Larval:Days 7-13, immunohistochemistry) PMID:21296866
- lama4 (laminin subunit alpha 4): (Larval:Day 5, RNA in situ) PMID:30566586
- large1 (LARGE xylosyl- and glucuronyltransferase 1): (Pharyngula:Prim-15, RNA in situ) PMID:18632251
- matn4 (matrilin 4): (Larval:Day 5, immunohistochemistry) PMID:15588228; (Adult, immunohistochemistry) PMID:15588228
- mmp11a (matrix metallopeptidase 11a): (Pharyngula:Prim-5, immunohistochemistry) PMID:31816958
- mmp11b (matrix metallopeptidase 11b): (Pharyngula:Prim-5, immunohistochemistry) PMID:31816958
- mmp9 (matrix metallopeptidase 9): (Pharyngula:Prim-5, immunohistochemistry) PMID:34842731
- nid1a (nidogen 1a): (Larval:Protruding-mouth, RNA in situ) PMID:29169924
- pomgnt1 (protein O-linked mannose N-acetylglucosaminyltransferase 1 (beta 1,2-)): (Pharyngula:Prim-15, RNA in situ) PMID:18632251
- pomt1 (protein-O-mannosyltransferase 1): (Pharyngula:Prim-15, RNA in situ) PMID:18632251
- pomt2 (protein-O-mannosyltransferase 2): (Pharyngula:Prim-15, RNA in situ) PMID:18632251
- ptk2ab (protein tyrosine kinase 2ab): (Pharyngula:Prim-25, immunohistochemistry) PMID:18765789
- pxna (paxillin a): (Pharyngula:Prim-5, immunohistochemistry) PMID:23109907; (Hatching:Long-pec, immunohistochemistry) PMID:23109907
- pxnb (paxillin b): (Hatching:Long-pec, RNA in situ) PMID:27806088; (Pharyngula:Prim-15, RNA in situ) PMID:27806088
- scxa (scleraxis bHLH transcription factor a): (Larval:Days 21-29, RNA in situ) PMID:31100023; (Larval:Protruding-mouth, RNA in situ) PMID:31100023; 1 more
- scxb (scleraxis bHLH transcription factor b): (Larval:Days 21-29, RNA in situ) PMID:31100023; (Larval:Protruding-mouth, RNA in situ) PMID:31100023
- sgcg (sarcoglycan, gamma): (Larval:Day 5, immunohistochemistry) PMID:18957474
- tek (TEK tyrosine kinase, endothelial): (Hatching:Long-pec, RNA in situ) PMID:19287381
- tncb (tenascin Cb): (Pharyngula:Prim-15, RNA in situ) PMID:16110513; (Segmentation:14-19 somites, immunohistochemistry) PMID:16110513
- tnmd (tenomodulin): (Larval:Protruding-mouth, RNA in situ) PMID:31100023
- twist1a (twist family bHLH transcription factor 1a): (Segmentation:20-25 somites, RNA in situ) PMID:17685477
- twist3 (twist3): (Pharyngula:Prim-5, RNA in situ) PMID:17685477
- unc45b (unc-45 myosin chaperone B): (Larval:Protruding-mouth, immunohistochemistry) PMID:20440001
- xirp2a (xin actin binding repeat containing 2a): (Hatching:Long-pec, RNA in situ) PMID:31100023; (Pharyngula:Prim-5, RNA in situ) PMID:31988092

Structure: vertical myoseptum
Connective tissue partitions developing between the myotomes.
Identifier: ZFA:0000610
Synonyms: transverse myoseptum
Parent terms: is a myoseptum
